Set: regulation of long-term neuronal synaptic plasticity
Species: Homo sapiens
Database: Harmonizome dataset GO Biological Process Annotations 2015
Description: A process that modulates long-term neuronal synaptic plasticity, the ability of neuronal synapses to change long-term as circumstances require. Long-term neuronal synaptic plasticity generally involves increase or decrease in actual synapse numbers. (Gene Ontology, GO_0048169)
Link: http://amigo.geneontology.org/amigo/term/GO:0048169
Set type: biological process

Genes (28):
SYP, NETO1, KIT, NPTN, SNCA, RAB5A, BDNF, CAMK2B, SYNGR1, AGT, HRAS, RIMS1, DLG4, GRM5, DRD2, KRAS, RAB11A, EPHB2, KCNJ10, NEURL1, SHANK3, EGR1, SYNGAP1, RAB8A, NF1,
GRIN1, NRAS, GRIK2
